GO term: phosphatidylinositol 3-kinase catalytic subunit binding
Species: Bos taurus
Database: Gene Ontology annotations
Description: Binding to the catalytic subunit of a phosphatidylinositol 3-kinase. The catalytic subunit catalyzes the addition of a phosphate group to an inositol lipid at the 3' position of the inositol ring.
Identifier: GO:0036313
Synonyms: PI3K catalytic subunit binding
Parent terms: is a kinase binding; is a phosphatidylinositol 3-kinase binding
Aspect: molecular function
Evidence codes: IEA electronic annotation

Genes annotated directly (1):
- GSN (gelsolin): enables, IEA
